negative regulation of mitotic nuclear division
Homo sapiens, Harmonizome dataset GO Biological Process Annotations 2015

Link: http://amigo.geneontology.org/amigo/term/GO:0045839
Set type: biological process

Genes (45):
- ZNF207 (zinc finger protein 207)
- AURKAIP1 (aurora kinase A interacting protein 1)
- TEX14 (testis expressed 14, intercellular bridge forming factor)
- TOM1L1 (target of myb1 like 1 membrane trafficking protein)
- TTK (TTK protein kinase)
- FGFR2 (fibroblast growth factor receptor 2)
- CSNK2A2 (casein kinase 2 alpha 2)
- MAD1L1 (mitotic arrest deficient 1 like 1)
- CDC27 (cell division cycle 27)
- BUB1B (BUB1 mitotic checkpoint serine/threonine kinase B)
- STIL (STIL centriolar assembly protein)
- PSMG2 (proteasome assembly chaperone 2)
- CSNK2A1 (casein kinase 2 alpha 1)
- ATM (ATM serine/threonine kinase)
- BUB3 (BUB3 mitotic checkpoint protein)
- MAD2L2 (mitotic arrest deficient 2 like 2)
- ANAPC7 (anaphase promoting complex subunit 7)
- ANAPC2 (anaphase promoting complex subunit 2)
- CDC23 (cell division cycle 23)
- ANAPC5 (anaphase promoting complex subunit 5)
- BUB1 (BUB1 mitotic checkpoint serine/threonine kinase)
- NME6 (NME/NM23 nucleoside diphosphate kinase 6)
- TPR (translocated promoter region, nuclear basket protein)
- CDC20 (cell division cycle 20)
- UBE2D1 (ubiquitin conjugating enzyme E2 D1)
- APC (APC regulator of Wnt signaling pathway)
- FGFR3 (fibroblast growth factor receptor 3)
- CDC16 (cell division cycle 16)
- TOM1L2 (target of myb1 like 2 membrane trafficking protein)
- CENPF (centromere protein F)
- ANAPC10 (anaphase promoting complex subunit 10)
- ANAPC1 (anaphase promoting complex subunit 1)
- BMP7 (bone morphogenetic protein 7)
- KLHL22 (kelch like family member 22)
- PLK1 (polo like kinase 1)
- UBE2C (ubiquitin conjugating enzyme E2 C)
- MAD2L1 (mitotic arrest deficient 2 like 1)
- ANAPC4 (anaphase promoting complex subunit 4)
- BMP4 (bone morphogenetic protein 4)
- MTBP (MDM2 binding protein)
- RGCC (regulator of cell cycle)
- CHEK1 (checkpoint kinase 1)
- ANAPC11 (anaphase promoting complex subunit 11)
- CDC26 (cell division cycle 26)
- UBE2E1 (ubiquitin conjugating enzyme E2 E1)
